# guanyl ribonucleotide binding

Organism: Mus musculus
Source: Gene Ontology annotations
Aspect: molecular function
Further genes annotated only to more specific terms: 351
Evidence codes: IEA electronic annotation; ISO sequence orthology; ISS sequence or structural similarity

Binding to a guanyl ribonucleotide, any compound consisting of guanosine esterified with (ortho)phosphate or an oligophosphate at any hydroxyl group on the ribose moiety.

Genes annotated directly (1):
- Rragb (Ras-related GTP binding B): enables, ISS; IEA; ISO

Identifier: GO:0032561
Parent terms: is a guanyl nucleotide binding; is a purine ribonucleotide binding
Child terms with annotated genes: GTP binding (327); GMP binding (4); GDP binding (76); cGMP binding (12); cyclic-di-GMP binding (1); 2',3'-cyclic GMP-AMP binding (2)
